Transcription factor: ZNF749 (zinc finger protein 749)
Species: Homo sapiens
Database: ChEA3 tissue library, retina
Content: genes co-expressed with the factor in samples of this tissue

Co-expressed genes (300):
PHF6, ZNF8-ERVK3-1, ZNF587B, TAF4, JADE3, THOC2, HMGXB4, ASXL1, DDX3X, MED14, RALGAPB, NONO, LL22NC03-80A10.6, RGL4, NUP50, ACTR5, DIDO1, OGT, RBM39, TTI1, RPL7P57, ZNF845, SPIN4, CASK, LTN1,
ZNF137P, PRR14L, SCML2, RBL1, BRWD3, ZNF235, SS18, DYNC1LI2, USP9X, ADNP, POLG2, NFATC2IP, MCM3AP, CTA-246H3.11, NKRF, PANK2, MCTS2, ZNF280C, RBM41, CTC-471F3.5, ZBED4, SON, ZNF841, ZNF417, MED1,
DHX33, RAE1, RP11-75A9.3, PCNT, RPRD1B, DSN1, ITCH, MCM8, C18orf54, ZNF550, GART, PPP4R1L, PAXBP1, SSH2, RAB11FIP1P1, PITPNB, SPAG9, FERP1, YWHAB, CRKL, RLIM, XRN2, HEATR6, ZNF324, CSNK2A1,
SRRD, MGME1, EWSR1, TBC1D20, RP11-22B10.3, ZNF551, GSPT1, AC109631.1, CNOT1, PSMD10P1, SMC1A, NANP, RP11-618P13.1, CTD-2331H12.8, ZNF552, ESF1, YWHAE, DHX35, ZNF182, GCNT7, RBM12, ANKFY1, STK4, SRSF1, AL590762.10,
LSM14B, GCNT1P1, ILF3, RPS3AP3, ZNF45, ZNF587, ADAT1, LL0XNC01-116E7.1, ZNF443, CDC42SE1, FANCB, GNL3L, FAM199X, TIMM9P2, DNAJB6, ZNF69, ZNF586, TTC28, DONSON, SRSF6, RALGAPA2, MORC2, SMAD4, ZNF227, ATRX,
C21orf91, LRP5L, RNF24, ZNF846, PDPR, HNRNPL, RPL23AP81, RP11-258C19.4, E2F1, DDX52, CTD-2553L13.7, BRCC3, NSUN2, ZNF799, PTPN12, ASLP1, CSTF2, LIG1, TRMT6, NOP56, PISD, LUC7L2, ZNF878, RP11-15H20.8, ZNF507,
RBMX, ZNF778, TAF1, CDK12, CBL, TENT4A, ZNF281, DOCK11, SP1, GJC1, ATP7A, SCAF4, ZCCHC14, SLX4IP, KPNB1, PIP5K1A, SH3GL1P1, BRCA1, RP11-403E24.1, RP3-408N23.4, CCP110, CRK, GABPA, TOP1, ZNF146,
RP11-420K14.6, TNPO3, PRDX3P1, FTSJ1, ICE1, FAM156A, RBMX2, XXBAC-B562F10.11, PABPC1L, CCDC134, SS18L1, AC009120.3, PDXDC2P, HAUS5, RIMKLBP1, BRD1, HUWE1, MTMR4, ZNF887P, STX16-NPEPL1, TICRR, HNRNPA1P16, DKC1, KRT18P5, RP1-37M3.8,
RANBP1, CDC45, HIP1, BTG3, DROSHA, PRELID3B, CELF1, SETD5, AP2B1, IGLV5-52, CTPS1, ZNF260, CCDC117, HDAC1, MPRIP, TRIO, PIGL, BRI3BPP1, STX16, UHRF2P1, VHL, EIF4A3, LRRC37A4P, RBBP9, NDUFA3P1,
FAM209A, NPEPPS, RFWD3, KDM6A, TOP3A, DDX5, NCBP3, LIG3, TTC3, HIRA, PAFAH1B1, AMMECR1L, MORC3, USP32P3, TSR1, FBXW2, DIP2A, MMGT1, ABTB2, TNRC6A, ZNF343, AMER1, POLR3F, KHDRBS1, UBA2,
TMX3, RAB22A, KANSL1, FAM217B, BAZ2A, CSE1L, TP53BP1, DDX27, CYP2D6, UPF3B, RTEL1, HDHD5, NF1, RP11-314N13.10, RNF138, TPX2, CH17-258A22.4, ZNF207, RP11-592N21.1, CDC25B, ACLY, JPT2, ZNF337, OFD1, ZNF449,
PCBP2, MTCL2, KIAA0753, POLA1, CHD8, INO80, CBS, BNIP3P26, ZNF460, TGIF2, TARS1, BAZ1B, PBX4, LRRC37B, ELAVL1, DDX42, EPN2, BRIP1, RP5-875H3.2, AF011889.5, TP53TG5, MBD1, NINL, MYBL2, ATXN1L
